Organism: Mus musculus
Source: Alliance of Genome Resources disease annotations
Evidence codes: IEA electronic annotation; TAS traceable author statement

Associated genes (1):
- Gpc3 (glypican 3): implicated, TAS (Gpc3<tm1Snd>) PMID:10964473; TAS (Gpc3<tm1Arge>) PMID:11846487; TAS (Gpc3<Gt(Ex136)Byg>) PMID:10964473; 1 more | implicated via orthology, IEA based on GPC3 (Hsa)

Disease: Simpson-Golabi-Behmel syndrome type 1
A syndrome characterized by pre- and postnatal overgrowth and craniofacial, skeletal, cardiac and renal abnormalities and has material basis in mutation in the gene encoding glypican-3 (GPC3) on chromosome Xq26.
Identifier: DOID:0060248
Synonyms: bulldog syndrome; DGSX; DGSX Golabi-Rosen syndrome; dysplasia gigantism syndrome, X-linked; Golabi-Rosen syndrome; mental retardation-overgrowth syndrome
Parent terms: is a X-linked recessive disease; is a intellectual disability; is a congenital heart disease; is a syndrome; is a Cardiac Arrhythmias; is a Gigantism
